Organism: Homo sapiens
Source: Harmonizome dataset COMPARTMENTS Text-mining Protein Localization Evidence Scores
Set type: cellular component
Association: protein-cellular component associations from automated text-mining of biomedical literature
Measurement: association by text-mining

Genes (12):
- DNASE2B (deoxyribonuclease 2 beta)
- ARSL (arylsulfatase L)
- ARSD (arylsulfatase D)
- RNASET2 (ribonuclease T2)
- BOC (BOC cell adhesion associated, oncogene regulated)
- ARSB (arylsulfatase B)
- DNASE2 (deoxyribonuclease 2, lysosomal)
- LAMP2 (lysosome associated membrane protein 2)
- EEA1 (early endosome antigen 1)
- CD63 (CD63 molecule)
- LAMP1 (lysosome associated membrane protein 1)
- GUSB (glucuronidase beta)

Gene list: megasome
Large, cysteine proteinase rich lysosomes, often found in the amastigote (an intracytoplasmic, nonflagellated form of the parasite) stage of Leishmania species belonging to the mexicana complex. (Gene Ontology, GO_0043246)
